Organism: Homo sapiens
Source: SMPDB, Enrichment Map gene sets

Genes (10):
- CCKBR (cholecystokinin B receptor)
- CA1 (carbonic anhydrase 1)
- ATP4A (ATPase H+/K+ transporting subunit alpha)
- CLIC2 (CLIC family member 2)
- GAST (gastrin)
- CHRM3 (cholinergic receptor muscarinic 3)
- HRH2 (histamine receptor H2)
- SSTR4 (somatostatin receptor 4)
- SST (somatostatin)
- ATP4B (ATPase H+/K+ transporting subunit beta)

Pathway: Nizatidine Action Pathway
Identifier: SMP0000233
